Organism: Homo sapiens
Source: MSigDB 2026.2.Hs, Human Phenotype Ontology

Members (44):
- NDUFB3 (NADH:ubiquinone oxidoreductase subunit B3)
- TPM3 (tropomyosin 3)
- RYR3 (ryanodine receptor 3)
- KY (kyphoscoliosis peptidase)
- MYPN (myopalladin)
- UNC45B (unc-45 myosin chaperone B)
- MYH7 (myosin heavy chain 7)
- KLHL40 (kelch like family member 40)
- KBTBD13 (kelch repeat and BTB domain containing 13)
- ORAI1 (ORAI calcium release-activated calcium modulator 1)
- STIM1 (stromal interaction molecule 1)
- RYR1 (ryanodine receptor 1)
- TPM2 (tropomyosin 2)
- KLHL41 (kelch like family member 41)
- COX11 (cytochrome c oxidase copper chaperone COX11)
- ADSS1 (adenylosuccinate synthase 1)
- GFPT1 (glutamine--fructose-6-phosphate transaminase 1)
- NOTCH2NLC (notch 2 N-terminal like C)
- TNNT1 (troponin T1, slow skeletal type)
- LMOD3 (leiomodin 3)
- NEB (nebulin)
- DPAGT1 (dolichyl-phosphate N-acetylglucosaminephosphotransferase 1)
- NEFL (neurofilament light chain)
- FHL1 (four and a half LIM domains 1)
- CASQ1 (calsequestrin 1)
- ACTA1 (actin alpha 1, skeletal muscle)
- PABPN1 (poly(A) binding protein nuclear 1)
- RFC4 (replication factor C subunit 4)
- ALG14 (ALG14 UDP-N-acetylglucosaminyltransferase subunit)
- ALG2 (ALG2 alpha-1,3/1,6-mannosyltransferase)
- PYROXD1 (pyridine nucleotide-disulphide oxidoreductase domain 1)
- PGAM2 (phosphoglycerate mutase 2)
- HNRNPA1 (heterogeneous nuclear ribonucleoprotein A1)
- GNE (glucosamine (UDP-N-acetyl)-2-epimerase/N-acetylmannosamine kinase)
- SMPX (small muscle protein X-linked)
- CRYAB (crystallin alpha B)
- MYOT (myotilin)
- MB (myoglobin)
- MYH2 (myosin heavy chain 2)
- MYO18B (myosin XVIIIB)
- FLNC (filamin C)
- GMPPB (GDP-mannose pyrophosphorylase B)
- CFL2 (cofilin 2)
- GYG1 (glycogenin 1)

Gene list: HP_PATHOLOGICAL_INCLUSION_BODY
Pathological inclusion body. Pathological inclusion bodies are are composed of glycogen, proteins, nucleic acids, lipids, hemosiderin, and calcium, that accumulate as metabolic by-products, catabolic products of macromolecular complexes, or in the context of cell injury. []
Exact source: HP:6001025
